Mandibular hypoplasia-deafness-progeroid features-lipodystrophy syndrome ORPHA:363649
Homo sapiens, Enrichr library Orphanet Augmented 2021

Set type: genes associated with a disease
Resource: http://www.orphadata.org/

Genes (101):
POC1A, ATAD3A, CCDC137, POLD1, TRAIP, VARS1, TIMELESS, TONSL, CDCA5, C19orf48P, BCL2L12, SUV39H1, SARS2, CDCA8, CCNF, WDR18, RNASEH2A, NCAPD2, RAVER1, TCF3, HGH1, BOP1, DCAF15, IPO4, POLRMT,
THOC6, PKMYT1, TELO2, KIF22, TRIM28, CEP131, TOMM40, CDT1, HROB, ORC1, AURKB, TTLL12, ARMC6, YDJC, TACC3, SNRPA, CDCA4, SF3A2, RECQL4, TRAF2, DDX39A, CHAF1A, XRCC3, LMNB2, DDX12P,
PFAS, RPUSD1, FBXL6, CDC20, KIFC1, ZNF598, DDX54, MCM3, ALYREF, CAD, RPS2, CPSF1, UBE2S, MCM5, E2F1, HMGA1, FANCG, NOC2L, H2AX, MCM2, PLK1, PTBP1, MCM7, HASPIN, RCC1,
KIF2C, LIG1, CHTF18, SNRPB, CDC45, PKN3, REEP4, TK1, PRMT1, TBL3, CTU2, RAD54L, TEDC2, SMPD4, THOP1, MYBL2, NUP62, LRRC45, ASF1B, NCLN, KLHL17, FANCA, DHX37, DUS3L, NDOR1,
NOC4L
